Organism: Drosophila melanogaster
Source: Gene Ontology annotations
Aspect: biological process
Evidence codes: IMP mutant phenotype

Genes annotated directly (5):
- Gr28b (Gustatory receptor 28b): involved in, IMP PMID:21068723
- Ptth (Prothoracicotropic hormone): involved in, IMP PMID:24009394
- tim (timeless): involved in, IMP PMID:19285485
- tor (torso): involved in, IMP PMID:24009394
- TrpA1 (Transient receptor potential cation channel A1): involved in, IMP PMID:21068723; IMP PMID:24009394

GO term: negative phototaxis
The directed movement of a cell or organism away from a source of light.
Identifier: GO:0046957
Synonyms: negative phototactic behavior; negative phototactic behaviour; negative taxis in response to light
Parent terms: is a phototaxis; is a negative energy taxis
